regulation of platelet aggregation
Homo sapiens, Harmonizome dataset GO Biological Process Annotations 2023

Any process that modulates the rate, frequency or extent of platelet aggregation. Platelet aggregation is the adhesion of one platelet to one or more other platelets via adhesion molecules. (Gene Ontology, GO_0090330)

Link: http://amigo.geneontology.org/amigo/term/GO_0090330
Set type: biological process
Association: gene-biological process associations from curated gene annotations
Measurement: association by literature curation

Genes (26):
GP6, JAK2, MMRN1, ALOX12, PRKCQ, SERPINE2, EMILIN1, EMILIN2, LYN, SYK, PDPN, MFSD2B, IL6, PRKCA, CELA2A, PRKCD, DMTN, CTSG, SH2B3, CEACAM1, CD9, F11R, IL6ST, C1QTNF1, PRKG1,
ADAMTS18
